IRAK1BP1
Homo sapiens, miEAA, miRTarBase mature

microRNAs (36):
- hsa-miR-1285-3p
- hsa-miR-15a-5p
- hsa-miR-15b-5p
- hsa-miR-16-5p
- hsa-miR-181a-5p
- hsa-miR-181b-5p
- hsa-miR-181c-5p
- hsa-miR-181d-5p
- hsa-miR-195-5p
- hsa-miR-196a-3p
- hsa-miR-25-5p
- hsa-miR-3187-5p
- hsa-miR-377-5p
- hsa-miR-4262
- hsa-miR-451b
- hsa-miR-4537
- hsa-miR-455-3p
- hsa-miR-4793-3p
- hsa-miR-508-5p
- hsa-miR-5189-5p
- hsa-miR-6086
- hsa-miR-612
- hsa-miR-6499-3p
- hsa-miR-6501-3p
- hsa-miR-6512-3p
- hsa-miR-6516-5p
- hsa-miR-658
- hsa-miR-661
- hsa-miR-6720-5p
- hsa-miR-6849-3p
- hsa-miR-6860
- hsa-miR-759
- hsa-miR-766-3p
- hsa-miR-7703
- hsa-miR-892c-5p
- hsa-miR-939-3p
